Organism: Homo sapiens
Source: Harmonizome dataset HPO Gene-Disease Associations
Set type: phenotype
Association: gene-phenotype associations by mapping disease genes to disease phenotypes
Measurement: association by data aggregation

Genes (9):
- ANO5 (anoctamin 5)
- AR (androgen receptor)
- CAV3 (caveolin 3)
- CLCN1 (chloride voltage-gated channel 1)
- FKRP (fukutin related protein)
- FKTN (fukutin)
- SGCA (sarcoglycan alpha)
- TCAP (titin-cap)
- TTN (titin)

Gene set: muscle hypertrophy of the lower extremities
Muscle hypertrophy primarily affecting the legs. (Human Phenotype Ontology, HP_0008968)
Link: http://compbio.charite.de/hpoweb/showterm?id=HP:0008968
